Organism: Saccharomyces cerevisiae S288C
Source: Alliance of Genome Resources disease annotations
Evidence codes: IEA electronic annotation; ISS sequence or structural similarity

Associated genes (2):
- CAK1 (cyclin-dependent protein kinase-activating kinase CAK1): implicated, ISS based on CDK7 (Hsa) PMID:28542158
- ERS1 (cystinosin-like protein ERS1): implicated via orthology, IEA based on CTNS (Hsa); IEA based on CTNS (Hsa), Ctns (Mmu), Ctns (Rno), ctns-1 (Cel) | implicated, ISS based on CTNS (Hsa) PMID:15885099; ISS based on CTNS (Hsa) PMID:25860149

Disease: cystinosis
A lysosomal storage disease characterized by the abnormal accumulation of cystine in the lysosomes. It follows an autosomal recessive inheritance pattern and that has material basis in mutations in the CTNS gene, located on chromosome 17.
Identifier: DOID:1064
Synonyms: CTNS; cystine diatheses; Cystine Diathesis; Cystine Disease; cystine diseases; Cystine Storage Disease
Parent terms: is a autosomal recessive disease; is a lysosomal storage disease
